# negative regulation of establishment of T cell polarity

Organism: Rattus norvegicus
Source: Gene Ontology annotations
Aspect: biological process
Evidence codes: ISO sequence orthology; ISS sequence or structural similarity

Any process that stops, prevents or reduces the frequency, rate or extent of establishment of T cell polarity.

Genes annotated directly (1):
- Ripor2 (RHO family interacting cell polarization regulator 2): involved in, ISS; ISO

Identifier: GO:1903904
Synonyms: down regulation of establishment of T cell polarity; down regulation of establishment of T lymphocyte polarity; down regulation of establishment of T-cell polarity; down regulation of establishment of T-lymphocyte polarity; down regulation of T cell polarization; down regulation of T lymphocyte polarization
Parent terms: is a negative regulation of T cell activation; is a regulation of establishment of T cell polarity
Regulates: negatively regulates establishment of T cell polarity
